Compound: PD119439
Species: Homo sapiens
Database: Probes & Drugs

Targets (9):
- AGL (amylo-alpha-1,6-glucosidase and 4-alpha-glucanotransferase): biochemical pActivity 5.01
- BGLA: biochemical pActivity 4.47
- GAA (alpha glucosidase): biochemical pActivity 4.04
- GANC (glucosidase alpha, neutral C): biochemical pActivity 4.04
- GBA2 (glucosylceramidase beta 2): biochemical pActivity 6.7
- GLB1 (galactosidase beta 1): biochemical pActivity 5.48
- LCT (lactase): biochemical pActivity 5.44
- MAL62: biochemical pActivity 5.7
- PDGFB (platelet derived growth factor subunit B): biochemical pActivity 4.05
